CHD1 (chromodomain helicase DNA binding protein 1) (part 2 of 6)
Homo sapiens, GTRD 20.06

Method: at least one ChIP-seq meta-cluster of the factor in the promoter, -1000 to +100 bp from the transcription start site

Bound genes, continued:
CDC42EP1, CDC42EP2, CDC42EP3, CDC42EP4, CDC42SE1, CDC42SE2, CDC45, CDC50A, CDC50B, CDC5L, CDC6, CDC7, CDC73, CDCA2, CDCA3, CDCA4, CDCA5, CDCA7, CDCA7L, CDCA8, CDCP1, CDCP2, CDH1, CDH11, CDH13,
CDH13-AS2, CDH2, CDH20, CDH22, CDH23, CDH24, CDH26, CDH3, CDH7, CDH8, CDHR1, CDHR2, CDHR3, CDIN1, CDIPT, CDIPTOSP, CDK1, CDK11B, CDK12, CDK13, CDK14, CDK16, CDK17, CDK18, CDK19,
CDK2, CDK2AP1, CDK2AP2, CDK3, CDK4, CDK5, CDK5R1, CDK5RAP1, CDK5RAP2, CDK5RAP3, CDK6, CDK6-AS1, CDK7, CDK8, CDK9, CDKAL1, CDKL1, CDKL2, CDKL3, CDKN1A, CDKN1B, CDKN1C, CDKN2A, CDKN2AIP, CDKN2B-AS1,
CDKN2C, CDKN2D, CDKN3, CDNF, CDO1, CDON, CDPF1, CDR2, CDR2-DT, CDS1, CDS2, CDT1, CDV3, CDX2, CDYL, CEACAM1, CEACAM7, CEBPA, CEBPA-DT, CEBPB, CEBPB-AS1, CEBPG, CEBPZ, CECR2, CECR3,
CELF1, CELF2, CELF4, CELF6, CELSR2, CELSR3, CEMIP, CEMIP2, CENATAC, CENPA, CENPB, CENPBD1P, CENPC, CENPE, CENPF, CENPH, CENPK, CENPL, CENPM, CENPN, CENPO, CENPP, CENPQ, CENPS, CENPS-CORT,
CENPT, CENPU, CENPV, CENPW, CENPX, CEP104, CEP112, CEP120, CEP128, CEP131, CEP135, CEP15, CEP152, CEP164, CEP170, CEP170B, CEP19, CEP192, CEP192P1, CEP20, CEP250, CEP290, CEP350, CEP41, CEP43,
CEP44, CEP55, CEP57, CEP57L1, CEP63, CEP68, CEP70, CEP72, CEP76, CEP78, CEP83, CEP83-DT, CEP89, CEP95, CEP97, CEPT1, CERK, CERKL, CEROX1, CERS2, CERS4, CERS5, CERS6, CERT1, CES2,
CETN1, CETN2, CETN3, CETN3-AS1, CFAP119, CFAP161, CFAP184, CFAP20, CFAP206, CFAP20DC, CFAP210, CFAP221, CFAP276, CFAP298, CFAP298-TCP10L, CFAP36, CFAP410, CFAP418, CFAP52, CFAP57, CFAP58, CFAP58-DT, CFAP61, CFAP68, CFAP69,
CFAP69P1, CFAP70, CFAP74, CFAP77, CFAP90, CFAP96, CFAP97, CFAP97D2, CFAP99, CFDP1, CFHR5, CFL1, CFL1P1, CFL2, CFLAR, CFLAR-AS1, CFTR, CGAS, CGB7, CGGBP1, CGN, CGNL1, CGRRF1, CH25H, CHAC1,
CHAC2, CHAF1A, CHAF1B, CHAMP1, CHCHD1, CHCHD10, CHCHD2, CHCHD4, CHCHD4P5, CHCHD5, CHCHD7, CHCT1, CHD1, CHD2, CHD3, CHD4, CHD6, CHD7, CHD8, CHD9, CHDH, CHEK1, CHEK2, CHERP, CHFR,
CHI3L2, CHIC1, CHIC2, CHID1, CHILL1, CHKA, CHKB, CHKB-CPT1B, CHKB-DT, CHLSN, CHM, CHML, CHMP1A, CHMP1B, CHMP2A, CHMP2B, CHMP3, CHMP4A, CHMP4C, CHMP5, CHMP6, CHMP7, CHN1, CHN2, CHP1,
CHP2, CHPF, CHPT1, CHRAC1, CHRD, CHRNA1, CHRNA3, CHROMR, CHST10, CHST11, CHST12, CHST15, CHST2, CHST8, CHST9, CHSY1, CHTF18, CHTF8, CHTOP, CHUK, CHURC1-FNTB, CIAO1, CIAO2A, CIAO2B, CIAO3,
CIAPIN1, CIART, CIB1, CIB2, CIBAR1, CIBAR1-DT, CIC, CIDEA, CIDEC, CIDECP1, CILK1, CIMAP1B, CIMAP1D, CIMAP3, CIMIP2C, CIMIP5, CIMIP6, CINP, CIP2A, CIPC, CIRBP, CIRBP-AS1, CIRSR, CISD1, CISD2,
CISD3, CISH, CISTR, CIT, CITED1, CITED2, CITED4, CIZ1, CKAP2, CKAP2-DT, CKAP2L, CKAP4, CKB, CKLF, CKM, CKMT2-AS1, CKS1B, CKS2, CLASP1, CLASP2, CLASRP, CLBA1, CLCF1, CLCN2, CLCN3,
CLCN5, CLCN6, CLCN7, CLCNKB, CLDN1, CLDN10, CLDN12, CLDN14-AS1, CLDN15, CLDN16, CLDN23, CLDN4, CLDN6, CLDN7, CLDND1, CLDND1-AS1, CLEC16A, CLEC1B, CLEC2B, CLEC2D, CLEC2L, CLEC4C, CLEC4OP, CLHC1, CLIC1,
CLIC2, CLIC6, CLINT1, CLIP1, CLIP2, CLIP4, CLK1, CLK2, CLK3, CLMP, CLN3, CLN5, CLN6, CLN8, CLN8-AS1, CLNK, CLNS1A, CLOCK, CLP1, CLPB, CLPP, CLPSL1, CLPSL2, CLPTM1, CLPTM1L,
CLPX, CLSPN, CLSTN1, CLSTN3, CLTA, CLTB, CLTC, CLTCL1, CLU, CLUH, CLUHP3, CLVS1, CLVS2, CLYBL, CMAS, CMBL, CMC1, CMC2, CMC4, CMIP, CMPK1, CMPK2, CMTM4, CMTM7, CMTR1,
CMTR2, CMYA5, CNBD2, CNBP, CNDP2, CNEP1R1, CNGA1, CNGA3, CNGA4, CNGB1, CNIH1, CNIH2, CNIH3, CNIH3-AS2, CNKSR3, CNMD, CNN1, CNN2, CNN3, CNNM2, CNNM3, CNOT1, CNOT10, CNOT11, CNOT12,
CNOT2, CNOT3, CNOT4, CNOT6, CNOT6L, CNOT7, CNOT8, CNOT9, CNP, CNPPD1, CNPY2, CNPY3, CNPY4, CNR1, CNR2, CNRIP1, CNST, CNTD1, CNTFR, CNTLN, CNTN2, CNTN4, CNTNAP1, CNTNAP2, CNTNAP5,
CNTRL, COA1, COA4, COA5, COA6, COA6-AS1, COA7, COA8, COASY, COBL, COBLL1, COCH, COG1, COG2, COG3, COG4, COG5, COG7, COG8, COIL, COL11A1, COL13A1, COL15A1, COL16A1, COL19A1,
COL1A1, COL1A2, COL21A1, COL23A1, COL25A1, COL26A1, COL2A1, COL4A1, COL4A2, COL5A1, COL6A1, COL6A2, COL6A4P1, COL8A1, COL9A3, COLCA1, COLEC12, COLGALT1, COMMD1, COMMD10, COMMD2, COMMD3, COMMD3-BMI1, COMMD5, COMMD6,
COMMD7, COMT, COMTD1, COP1, COPA, COPB1, COPB2, COPB2-DT, COPE, COPG1, COPG2, COPRS, COPS2, COPS3, COPS4, COPS5, COPS5P2, COPS6, COPS7A, COPS7B, COPS8, COPS8-DT, COPZ1, COPZ2, COQ10A,
COQ10B, COQ2, COQ4, COQ5, COQ6, COQ7, COQ7-DT, COQ8A, COQ8B, COQ9, CORIN, CORO1A, CORO1B, CORO1C, CORO2A, CORO2B, CORO6, CORO7, CORO7-PAM16, COSMOC, COTL1, COX10, COX10-DT, COX14, COX15,
COX16, COX17, COX18, COX19, COX20, COX4I1, COX5A, COX5B, COX6A1, COX6B1, COX6B1P7, COX6C, COX7A2, COX7A2L, COX7B, COX7C, COX8CP1, COXFA4, CP, CPA4, CPAMD8, CPAP, CPB2-AS1, CPD, CPE,
CPEB2, CPEB2-DT, CPEB3, CPEB4, CPED1, CPLANE1, CPLANE2, CPLX1, CPLX2, CPM, CPN1, CPNE1, CPNE2, CPNE3, CPNE5, CPNE7, CPNE8, CPOX, CPQ, CPSF1, CPSF2, CPSF3, CPSF4, CPSF6, CPSF7,
CPT1A, CPT1C, CPTP, CPVL, CPXM1, CPZ, CR1, CR1L, CRABP2, CRACD, CRACDL, CRACR2B, CRADD, CRADD-AS1, CRAMP1, CRAT, CRB1, CRB3, CRBN, CRCP, CREB1, CREB3, CREB3L2, CREB3L4, CREB5,
CREBBP, CREBL2, CREBRF, CREBZF, CREG1, CREG2, CRELD1, CRELD2, CREM, CRHBP, CRHR1, CRIM1, CRIM1-DT, CRIP1, CRIP2, CRIP3, CRIPT, CRIPTO, CRISPLD1, CRK, CRKL, CRLF3, CRLS1, CRMP1, CROCC,
CROCCP2, CROCCP3, CROT, CRPPA, CRTAP, CRTC1, CRTC2, CRTC3, CRTC3-AS1, CRY1, CRYBA2, CRYBB2P1, CRYBG1, CRYBG3, CRYGEP, CRYGN, CRYL1, CRYM, CRYZ, CRYZL1, CRYZL2P, CRYZL2P-SEC16B, CS, CSAD, CSAG4,
CSDE1, CSE1L-DT, CSF1, CSGALNACT1, CSGALNACT2, CSGALNACT2-DT, CSK, CSKMT, CSMD1, CSMD2, CSMD3, CSNK1A1, CSNK1A1P1, CSNK1D, CSNK1E, CSNK1G1, CSNK1G2, CSNK1G3, CSNK2A1, CSNK2A2, CSNK2B, CSPG4, CSPG5, CSPP1, CSRNP1,
CSRNP2, CSRNP3, CSRP1, CSRP1-AS1, CSRP2, CST3, CST9, CSTB, CSTBP1, CSTF1, CSTF2, CSTF2T, CSTF3, CSTF3-DT, CSTPP1, CT62, CT70, CT75, CTAGE1, CTAGE7P, CTBP1, CTBP1-DT, CTBP2, CTBS, CTC1,
CTCF, CTCFL, CTDNEP1, CTDP1, CTDP1-DT, CTDSP1, CTDSP2, CTDSPL, CTDSPL2, CTF1, CTH, CTHRC1, CTIF, CTNNA1, CTNNA1-AS1, CTNNA2, CTNNA3, CTNNAL1, CTNNB1, CTNNBIP1, CTNNBL1, CTNND1, CTNND2, CTNS, CTPS1,
CTPS2, CTR9, CTRB2, CTSA, CTSB, CTSC, CTSD, CTSF, CTSL, CTSL3P, CTSS, CTSV, CTSZ, CTTN, CTTNBP2, CTTNBP2NL, CTU1, CTU2, CTXN2, CTXND1, CUEDC1, CUEDC2, CUL1, CUL2, CUL3,
CUL4A, CUL4B, CUL5, CUL9, CUTA, CUTALP, CUTC, CUX1, CWC15, CWC22, CWC25, CWC27, CWF19L1, CXCL12, CXCL16, CXCL2, CXCL3, CXCL6, CXCL8, CXCR3, CXCR4, CXorf38, CXorf58, CXorf65, CXXC1,
CXXC4, CXXC4-AS1, CXXC5, CXXC5-AS1, CYB561, CYB561A3, CYB561D2, CYB5A, CYB5B, CYB5D1, CYB5D2, CYB5R1, CYB5R2, CYB5R5, CYBA, CYBC1, CYBRD1, CYC1, CYCS, CYFIP1, CYFIP2, CYGB, CYLD, CYLD-AS1, CYP11B1,
CYP1B1, CYP1B1-AS1, CYP20A1, CYP24A1, CYP26A1, CYP26C1, CYP27B1, CYP27C1, CYP2E1, CYP2F1, CYP2J2, CYP2R1, CYP2S1, CYP2U1-AS1, CYP39A1, CYP3A5, CYP46A1, CYP4B1, CYP4F22, CYP4F3, CYP4V2, CYP4X1, CYP51A1, CYP51A1-AS1, CYP7B1,
CYREN, CYRIB, CYS1, CYSRT1, CYSTM1, CYTH1, CYTH2, CYTIP, CYYR1, CZIB, CZIB-DT, D2HGDH, DAAM1, DAAM2, DAB1-AS1, DAB2, DAB2IP, DACH1, DACT1, DACT3, DACT3-AS1, DAD1, DAG1, DAGLB, DALRD3,
DANCR, DAO, DAP, DAP-DT, DAP3, DAPK1, DAPK2, DAPK3, DARS1, DARS1-AS1, DARS2, DAXX, DAZAP1, DAZAP2, DBF4, DBF4B, DBI, DBIL5P, DBN1, DBNDD1, DBNDD2, DBNL, DBP, DBR1, DBT,
DBX1, DBX2, DCAF1, DCAF10, DCAF11, DCAF12, DCAF13, DCAF16, DCAF17, DCAF4, DCAF5, DCAF6, DCAF7, DCAF8, DCAF8-DT, DCAKD, DCBLD1, DCBLD2, DCC, DCDC1, DCHS1, DCHS2, DCK, DCLK2, DCLRE1A,
DCLRE1B, DCLRE1C, DCN, DCP1A, DCP1B, DCP2, DCPH1, DCPS, DCTD, DCTN4, DCTN5, DCTN6, DCTN6-DT, DCTPP1, DCUN1D1, DCUN1D2, DCUN1D3, DCUN1D4, DCUN1D5, DCXR, DCXR-DT, DDAH1, DDAH2, DDB1, DDB2,
DDHD1, DDHD1-DT, DDHD2, DDI2, DDIAS, DDIT3, DDIT4, DDIT4-AS1, DDIT4L, DDIT4L-AS1, DDOST, DDR1, DDR2, DDX1, DDX11-AS1, DDX17, DDX18, DDX19A, DDX19A-DT, DDX19B, DDX20, DDX21, DDX23, DDX25, DDX27,
DDX28, DDX31, DDX39A, DDX39B, DDX39B-AS1, DDX3X, DDX3Y, DDX4, DDX41, DDX42, DDX43, DDX46, DDX47, DDX49, DDX5, DDX50, DDX51, DDX52, DDX54, DDX55, DDX56, DDX59, DDX59-AS1, DDX6, DDX60L,
DEAF1, DECR1, DECR2, DEDD, DEDD2, DEF8, DEFA9P, DEFB113, DEFB119, DEGS1, DEK, DELE1, DEMA1, DENND11, DENND1A, DENND1B, DENND2A, DENND2B, DENND2D, DENND3, DENND3-AS1, DENND4A, DENND4B, DENND4C, DENND5A,
DENND5B, DENND5B-AS1, DENND6A, DENND6A-DT, DENND6B, DENR, DEPDC1-AS1, DEPDC1B, DEPDC4, DEPDC5, DEPDC7, DERA, DERL1, DERL2, DERL3, DESI1, DESI2, DET1, DEUP1, DEXI, DFFA, DFFB, DGAT1, DGAT2, DGAT2-DT,
DGCR2, DGCR5-1, DGCR6L, DGCR8, DGKA, DGKB, DGKE, DGKG, DGKH, DGKI, DGKK, DGKQ, DGLUCY, DGUOK, DHCR24, DHCR7, DHCR7-DT, DHDDS, DHDH, DHFR, DHFR2, DHH-AS1, DHODH, DHPS, DHRS1,
DHRS11, DHRS12, DHRS13, DHRS2, DHRS3, DHRS4, DHRS4-AS1, DHRS7, DHRS7B, DHRS9, DHTKD1, DHX15, DHX16, DHX29, DHX30, DHX32, DHX33, DHX34, DHX35, DHX36, DHX37, DHX38, DHX57, DHX58, DHX8,
DHX9, DIABLO, DIAPH1, DIAPH1-AS1, DIAPH3, DICER1, DICER1-AS1, DIDO1, DIMT1, DIO3OS, DIP2A, DIP2B, DIP2C, DIPK1A, DIPK2A, DIRAS2, DIRC3, DIS3, DIS3L, DIS3L-AS1, DIS3L2, DISP3, DIXDC1, DKC1, DKFZP434A062,
DKK1, DKK3, DKKL1, DLAT, DLC1, DLD, DLEU2, DLG1, DLG1-AS1, DLG2, DLG4, DLG5, DLGAP1, DLGAP1-AS4, DLGAP1-AS6, DLGAP4-AS1, DLGAP5, DLL1, DLL4, DLST, DLX1, DLX2, DLX2-DT, DLX3, DLX4,
DLX5, DLX6, DMAC2, DMAC2L, DMAP1, DMC1, DMD, DMGDH, DMKN, DMRT1, DMRT3, DMRTA2, DMTF1, DMTF1-AS1, DMTN, DMWD, DMXL1, DMXL2, DNAAF1, DNAAF10, DNAAF11, DNAAF19, DNAAF2, DNAAF3, DNAAF4,
DNAAF4-CCPG1, DNAAF5, DNAAF6, DNAAF8, DNAAF9, DNAH11, DNAH14, DNAH17, DNAH2, DNAH3, DNAH7, DNAH8, DNAI1, DNAI3, DNAI4, DNAI7, DNAJA1, DNAJA1P4, DNAJA2, DNAJA2-DT, DNAJA3, DNAJA4, DNAJB1, DNAJB11, DNAJB12,
DNAJB14, DNAJB2, DNAJB3, DNAJB4, DNAJB5, DNAJB5-DT, DNAJB6, DNAJB6P8, DNAJB8-AS1, DNAJB9, DNAJC1, DNAJC10, DNAJC11, DNAJC13, DNAJC14, DNAJC17, DNAJC18, DNAJC19, DNAJC2, DNAJC22, DNAJC24, DNAJC25, DNAJC25-GNG10, DNAJC27, DNAJC27-AS1,
DNAJC28, DNAJC3, DNAJC3-DT, DNAJC30, DNAJC4, DNAJC5, DNAJC5G, DNAJC6, DNAJC7, DNAJC9, DNAJC9-AS1, DNAL1, DNAL4, DNALI1, DNASE1, DNASE1L1, DNASE1L2, DNASE2B, DNER, DNLZ, DNM1, DNM1L, DNM2, DNM3, DNMBP,
DNMT1, DNMT3A, DNMT3B, DNPEP, DNPEP-AS1, DNPH1, DNTTIP1, DNTTIP2, DOCK10, DOCK11, DOCK2, DOCK4, DOCK5, DOCK7, DOCK7-DT, DOCK8, DOCK9, DOHH, DOK1, DOK3, DOK4, DOK6, DOLK, DOLPP1, DONSON,
DOP1A, DOP1B, DORIP1, DOT1L, DPAGT1, DPCD, DPEP2, DPF1, DPF2, DPF3, DPH2, DPH3, DPH5, DPH5-DT, DPH6, DPH6-DT, DPH7, DPM1, DPM3, DPP3, DPP4, DPP7, DPP8, DPP9, DPPA4,
DPPA4P2, DPRXP4, DPY19L1, DPY19L2, DPY19L2P1, DPY19L2P2, DPY19L2P3, DPY19L3, DPY19L3-DT, DPY19L4, DPY30, DPYD, DPYSL2, DPYSL3, DQX1, DR1, DRAM1, DRAM2, DRAP1, DRAXIN, DRC10, DRC12, DRC3, DRC4, DRC5,
DRC8, DRC9, DRD2, DRD4, DRG2, DRGX, DROSHA, DSC3, DSCAM, DSCAML1, DSCC1, DSCR4, DSCR8, DSCR9, DSE, DSEL, DSEL-AS1, DSG2, DSN1, DSP, DSP-AS1, DST, DSTN, DSTYK, DTD1,
DTL, DTNA, DTNB, DTNBP1, DTWD1, DTWD2, DTX1, DTX3, DTX3L, DTX4, DTYMK, DUBR, DUOX1, DUOX2, DUOXA1, DUOXA2, DUS1L, DUS2, DUS3L, DUS4L, DUSP1, DUSP10, DUSP11, DUSP12, DUSP14,
DUSP15, DUSP16, DUSP18, DUSP19, DUSP2, DUSP22, DUSP28, DUSP3, DUSP4, DUSP5, DUSP6, DUSP7, DUSP8, DUT, DUT-AS1, DUTP3, DUX4L17, DUX4L18, DVL1, DVL2, DVL3, DXO, DYM, DYNC1H1, DYNC1I2,
DYNC1LI1, DYNC1LI2, DYNC1LI2-DT, DYNC2H1, DYNC2I2, DYNLL1, DYNLL2-DT, DYNLRB1, DYNLRB2, DYNLT1, DYNLT2, DYNLT2B, DYNLT4, DYNLT5, DYRK1A, DYRK1B, DYRK2, DYRK3, DYRK3-AS1, DYRK4, DYSF, DZANK1, DZIP1, DZIP1L, DZIP3,
E2F2, E2F3, E2F4, E2F5, E2F6, E2F7, E2F8, E4F1, EAF1, EAF2, EAPP, EARS2, EBAG9, EBF1, EBF3, EBF4, EBI3, EBLN3P, EBNA1BP2, ECD, ECE1, ECE2, ECEL1, ECEL1P2, ECH1,
ECHDC1, ECHDC2, ECHS1, ECI1, ECI1-AS1, ECI2, ECI2-DT, ECPAS, ECRG4, ECSIT, ECT2, ECT2L, EDARADD, EDC3, EDC4, EDEM1, EDEM2, EDEM3, EDF1, EDIL3, EDIL3-DT, EDN1, EDRF1, EDRF1-DT, EEA1,
EED, EEF1A1, EEF1A1P23, EEF1A1P25, EEF1A1P45, EEF1AKMT2, EEF1AKMT3, EEF1B2, EEF1B2P7, EEF1D, EEF1DP7, EEF1E1, EEF1G, EEF2, EEF2K, EEFSEC, EEIG1, EEPD1, EFCAB11, EFCAB12, EFCAB13, EFCAB14, EFCAB5, EFCAB6, EFCAB7,
EFCAB8, EFEMP2, EFHB, EFHC1, EFHD1, EFHD2, EFL1, EFNA1, EFNA2, EFNA3, EFNA4, EFNA4-EFNA3, EFNA5, EFNB2, EFNB3, EFR3A, EFS, EFTUD2, EGFL7, EGFL8, EGFLAM-AS5, EGLN1, EGLN2, EGLN3, EGR1,
EGR2, EGR3, EHBP1, EHBP1-AS1, EHBP1L1, EHD1, EHD2, EHD4, EHF, EHHADH, EHMT1, EHMT2, EI24, EID1, EID3, EIF1, EIF1AD, EIF1AX, EIF1B, EIF2A, EIF2AK1, EIF2AK3, EIF2AK3-DT, EIF2B1, EIF2B2,
EIF2B3, EIF2B4, EIF2B5, EIF2D, EIF2S1, EIF2S2, EIF2S3, EIF3A, EIF3B, EIF3D, EIF3E, EIF3F, EIF3H, EIF3J, EIF3J-DT, EIF3K, EIF3L, EIF3M, EIF4A1, EIF4A2, EIF4A3, EIF4B, EIF4E, EIF4E1B, EIF4E2,
EIF4E3, EIF4EBP1, EIF4EBP2, EIF4ENIF1, EIF4G1, EIF4G2, EIF4G3, EIF4H, EIF5, EIF5A, EIF5A2, EIF5B, EIF6, EIPR1, ELAC1, ELAC2, ELANE, ELAPOR1, ELAPOR2, ELAVL1, ELAVL2, ELAVL4, ELF1, ELF2, ELF3,
ELFN1-AS1, ELK1, ELK3, ELK4, ELL, ELL2, ELL3, ELMO1, ELMO2, ELMO3, ELMOD1, ELMOD2, ELMOD3, ELOA, ELOA-AS1, ELOB, ELOC, ELOF1, ELOVL1, ELOVL2, ELOVL2-AS1, ELOVL5, ELOVL6, ELOVL7, ELP1,
ELP2, ELP3, ELP4, ELP5, ELP6, EMB, EMC1, EMC1-AS1, EMC10, EMC2, EMC3, EMC4, EMC6, EMC7, EMC8, EMC9, EMD, EME1, EME2, EMG1, EMG1-1, EMID1, EMILIN2, EML1, EML2,
EML3, EML4-AS1, EML6, EMSY, EMSY-DT, EMX1, EMX2, EMX2OS, EN1, EN2, EN2-DT, ENAH, ENC1, ENDOD1, ENDOU, ENDOV, ENGASE, ENKD1, ENKUR, ENO1, ENO1-AS1, ENO2, ENO3, ENO4, ENOPH1,
ENOSF1, ENPP1, ENPP2, ENPP3, ENSA, ENSG00000004866, ENSG00000064489, ENSG00000105793, ENSG00000105889, ENSG00000106540, ENSG00000111780, ENSG00000111850, ENSG00000112541, ENSG00000115239, ENSG00000116957, ENSG00000120341, ENSG00000120709, ENSG00000124224, ENSG00000124593, ENSG00000130703, ENSG00000133961, ENSG00000139323, ENSG00000140650, ENSG00000141858, ENSG00000141979,
ENSG00000142539, ENSG00000144455, ENSG00000144785, ENSG00000145075, ENSG00000145391, ENSG00000145979, ENSG00000148362, ENSG00000151067, ENSG00000151327, ENSG00000151611, ENSG00000152926, ENSG00000154874, ENSG00000156273, ENSG00000158169, ENSG00000158747, ENSG00000159216, ENSG00000159239, ENSG00000159712, ENSG00000162840, ENSG00000163156, ENSG00000163602, ENSG00000164053, ENSG00000164393, ENSG00000164616, ENSG00000166272,
ENSG00000166848, ENSG00000166984, ENSG00000167774, ENSG00000168852, ENSG00000169084, ENSG00000169093, ENSG00000170919, ENSG00000171570, ENSG00000171714, ENSG00000174840, ENSG00000175170, ENSG00000175841, ENSG00000176124, ENSG00000176222, ENSG00000176243, ENSG00000176700, ENSG00000176912, ENSG00000176933, ENSG00000177337, ENSG00000177738, ENSG00000177822, ENSG00000178082, ENSG00000178636, ENSG00000178882, ENSG00000179101,
ENSG00000179277, ENSG00000179362, ENSG00000180071, ENSG00000180385, ENSG00000181222, ENSG00000181395, ENSG00000182057, ENSG00000182257, ENSG00000182621, ENSG00000183308, ENSG00000184012, ENSG00000184220, ENSG00000184414, ENSG00000186184, ENSG00000186301, ENSG00000186448, ENSG00000186493, ENSG00000186854, ENSG00000187536, ENSG00000187653, ENSG00000188002, ENSG00000188185, ENSG00000188223, ENSG00000188280, ENSG00000188365,
ENSG00000189089, ENSG00000196096, ENSG00000196295, ENSG00000196605, ENSG00000196741, ENSG00000196826, ENSG00000196951, ENSG00000197099, ENSG00000197182, ENSG00000197536, ENSG00000197744, ENSG00000197912, ENSG00000197943, ENSG00000198106, ENSG00000198618, ENSG00000198948, ENSG00000200084, ENSG00000200649, ENSG00000202093, ENSG00000202360, ENSG00000203307, ENSG00000203321, ENSG00000203395, ENSG00000203441, ENSG00000203497,
ENSG00000203706, ENSG00000203709, ENSG00000203761, ENSG00000203804, ENSG00000204003, ENSG00000204055, ENSG00000204060, ENSG00000204121, ENSG00000204352, ENSG00000204434, ENSG00000204529, ENSG00000204685, ENSG00000204791, ENSG00000204860, ENSG00000205360, ENSG00000205464, ENSG00000205534, ENSG00000205794, ENSG00000206120, ENSG00000206417, ENSG00000206828, ENSG00000206832, ENSG00000212127, ENSG00000212978, ENSG00000213050,
ENSG00000213118, ENSG00000213126, ENSG00000213133, ENSG00000213137, ENSG00000213160, ENSG00000213172, ENSG00000213197, ENSG00000213204, ENSG00000213228, ENSG00000213383, ENSG00000213770, ENSG00000213783, ENSG00000213888, ENSG00000213904, ENSG00000213987, ENSG00000214189, ENSG00000214265, ENSG00000214286, ENSG00000214289, ENSG00000214347, ENSG00000214369, ENSG00000214439, ENSG00000214559, ENSG00000214657, ENSG00000214796,
ENSG00000214826, ENSG00000215057, ENSG00000215067, ENSG00000215154, ENSG00000215156, ENSG00000215158, ENSG00000215440, ENSG00000215447, ENSG00000215464, ENSG00000215790, ENSG00000215838, ENSG00000215878, ENSG00000216331, ENSG00000216519, ENSG00000216775, ENSG00000216813, ENSG00000217643, ENSG00000217786, ENSG00000217801, ENSG00000217825, ENSG00000218048, ENSG00000218300, ENSG00000218574, ENSG00000218596, ENSG00000219222,
ENSG00000219375, ENSG00000219790, ENSG00000220347, ENSG00000220583, ENSG00000220804, ENSG00000220871, ENSG00000221031, ENSG00000221042, ENSG00000221406, ENSG00000223436, ENSG00000223473, ENSG00000223475, ENSG00000223478, ENSG00000223505, ENSG00000223508, ENSG00000223546, ENSG00000223635, ENSG00000223653, ENSG00000223725, ENSG00000223734, ENSG00000223745, ENSG00000223791, ENSG00000223799, ENSG00000223813, ENSG00000223935,
ENSG00000224032, ENSG00000224040, ENSG00000224043, ENSG00000224063, ENSG00000224078, ENSG00000224080, ENSG00000224086, ENSG00000224157, ENSG00000224277, ENSG00000224311, ENSG00000224321, ENSG00000224334, ENSG00000224358, ENSG00000224366, ENSG00000224367, ENSG00000224418, ENSG00000224441, ENSG00000224465, ENSG00000224467, ENSG00000224486, ENSG00000224493, ENSG00000224505, ENSG00000224550, ENSG00000224579, ENSG00000224616,
ENSG00000224647, ENSG00000224669, ENSG00000224786, ENSG00000224806, ENSG00000224854, ENSG00000224856, ENSG00000224897, ENSG00000224906, ENSG00000224971, ENSG00000224988, ENSG00000225138, ENSG00000225173, ENSG00000225205, ENSG00000225264, ENSG00000225386, ENSG00000225398, ENSG00000225407, ENSG00000225446, ENSG00000225506, ENSG00000225511, ENSG00000225513, ENSG00000225591, ENSG00000225675, ENSG00000225727, ENSG00000225741,
ENSG00000225774, ENSG00000225779, ENSG00000225806, ENSG00000225850, ENSG00000225880, ENSG00000225898, ENSG00000225914, ENSG00000225938, ENSG00000225940, ENSG00000225969, ENSG00000225975, ENSG00000225979, ENSG00000225981, ENSG00000225992, ENSG00000226025, ENSG00000226200, ENSG00000226330, ENSG00000226386, ENSG00000226396, ENSG00000226419, ENSG00000226425, ENSG00000226435, ENSG00000226510, ENSG00000226553, ENSG00000226756,
ENSG00000226766, ENSG00000226790, ENSG00000226803, ENSG00000226819, ENSG00000226840, ENSG00000226853, ENSG00000226864, ENSG00000226944, ENSG00000226952, ENSG00000227014, ENSG00000227036, ENSG00000227038, ENSG00000227072, ENSG00000227078, ENSG00000227081, ENSG00000227110, ENSG00000227141, ENSG00000227175, ENSG00000227195, ENSG00000227262, ENSG00000227361, ENSG00000227398, ENSG00000227438, ENSG00000227492, ENSG00000227508,
ENSG00000227538, ENSG00000227540, ENSG00000227543, ENSG00000227634, ENSG00000227671, ENSG00000227702, ENSG00000227766, ENSG00000227799, ENSG00000227803, ENSG00000227817, ENSG00000227857, ENSG00000227946, ENSG00000227953, ENSG00000227959, ENSG00000227973, ENSG00000228007, ENSG00000228015, ENSG00000228043, ENSG00000228044, ENSG00000228065, ENSG00000228118, ENSG00000228144, ENSG00000228175, ENSG00000228201, ENSG00000228238,
ENSG00000228242, ENSG00000228265, ENSG00000228274, ENSG00000228288, ENSG00000228293, ENSG00000228322, ENSG00000228323, ENSG00000228327, ENSG00000228340, ENSG00000228350, ENSG00000228393, ENSG00000228404, ENSG00000228485, ENSG00000228506, ENSG00000228624, ENSG00000228639, ENSG00000228702, ENSG00000228737, ENSG00000228791, ENSG00000228801, ENSG00000228835, ENSG00000228839, ENSG00000228938, ENSG00000228956, ENSG00000229017,
ENSG00000229036, ENSG00000229107, ENSG00000229291, ENSG00000229303, ENSG00000229334, ENSG00000229358, ENSG00000229360, ENSG00000229388, ENSG00000229399, ENSG00000229455, ENSG00000229511, ENSG00000229539, ENSG00000229582, ENSG00000229616, ENSG00000229658, ENSG00000229666, ENSG00000229766, ENSG00000229921, ENSG00000229931, ENSG00000229944, ENSG00000229947, ENSG00000229970, ENSG00000230021, ENSG00000230061, ENSG00000230079,
ENSG00000230084, ENSG00000230091, ENSG00000230124, ENSG00000230185, ENSG00000230201, ENSG00000230227, ENSG00000230287, ENSG00000230310, ENSG00000230323, ENSG00000230337, ENSG00000230385, ENSG00000230415, ENSG00000230438, ENSG00000230500, ENSG00000230521, ENSG00000230530, ENSG00000230555, ENSG00000230626, ENSG00000230630, ENSG00000230641, ENSG00000230658, ENSG00000230690, ENSG00000230695, ENSG00000230832, ENSG00000230863,
ENSG00000230910, ENSG00000230955, ENSG00000231027, ENSG00000231147, ENSG00000231150, ENSG00000231154, ENSG00000231160, ENSG00000231170, ENSG00000231188, ENSG00000231207, ENSG00000231294, ENSG00000231302, ENSG00000231304, ENSG00000231395, ENSG00000231424, ENSG00000231441, ENSG00000231531, ENSG00000231547, ENSG00000231711, ENSG00000231747, ENSG00000231770, ENSG00000231802, ENSG00000231808, ENSG00000231841, ENSG00000231856,
ENSG00000231878, ENSG00000231881, ENSG00000231884, ENSG00000231916, ENSG00000231920, ENSG00000231933, ENSG00000231976, ENSG00000232022, ENSG00000232044, ENSG00000232046, ENSG00000232059, ENSG00000232065, ENSG00000232098, ENSG00000232104, ENSG00000232187, ENSG00000232229, ENSG00000232273, ENSG00000232298, ENSG00000232406, ENSG00000232412, ENSG00000232445, ENSG00000232480, ENSG00000232493, ENSG00000232504, ENSG00000232675,
ENSG00000232743, ENSG00000232912, ENSG00000232931, ENSG00000232946, ENSG00000232947, ENSG00000232953, ENSG00000232958, ENSG00000233058, ENSG00000233073, ENSG00000233098, ENSG00000233108, ENSG00000233183, ENSG00000233203, ENSG00000233225, ENSG00000233246, ENSG00000233255, ENSG00000233270, ENSG00000233396, ENSG00000233438, ENSG00000233483, ENSG00000233491, ENSG00000233509, ENSG00000233529, ENSG00000233547, ENSG00000233639,
ENSG00000233672, ENSG00000233684, ENSG00000233723, ENSG00000233797, ENSG00000233825, ENSG00000233854, ENSG00000233871, ENSG00000233902, ENSG00000233937, ENSG00000233975, ENSG00000233990, ENSG00000234008, ENSG00000234026, ENSG00000234061, ENSG00000234062, ENSG00000234076, ENSG00000234175, ENSG00000234177, ENSG00000234233, ENSG00000234261, ENSG00000234336, ENSG00000234355, ENSG00000234419, ENSG00000234494, ENSG00000234509,
ENSG00000234607, ENSG00000234629, ENSG00000234636, ENSG00000234648, ENSG00000234658, ENSG00000234678, ENSG00000234680, ENSG00000234685, ENSG00000234690, ENSG00000234695, ENSG00000234717, ENSG00000235013, ENSG00000235021, ENSG00000235035, ENSG00000235042, ENSG00000235058, ENSG00000235108, ENSG00000235151, ENSG00000235159, ENSG00000235174, ENSG00000235182, ENSG00000235189, ENSG00000235214, ENSG00000235267, ENSG00000235280,
ENSG00000235297, ENSG00000235316, ENSG00000235339, ENSG00000235354, ENSG00000235366, ENSG00000235501, ENSG00000235549, ENSG00000235586, ENSG00000235636, ENSG00000235655, ENSG00000235656, ENSG00000235790, ENSG00000235818, ENSG00000235859, ENSG00000235924, ENSG00000235944, ENSG00000235957, ENSG00000235988, ENSG00000235993, ENSG00000236008, ENSG00000236017, ENSG00000236018, ENSG00000236021, ENSG00000236065, ENSG00000236118,
ENSG00000236141, ENSG00000236152, ENSG00000236200, ENSG00000236208, ENSG00000236216, ENSG00000236248, ENSG00000236255, ENSG00000236269, ENSG00000236274, ENSG00000236323, ENSG00000236327, ENSG00000236333, ENSG00000236352, ENSG00000236355, ENSG00000236473, ENSG00000236514, ENSG00000236519, ENSG00000236567, ENSG00000236580, ENSG00000236617, ENSG00000236636, ENSG00000236643, ENSG00000236677, ENSG00000236741, ENSG00000236877,
ENSG00000236894, ENSG00000236939, ENSG00000237004, ENSG00000237021, ENSG00000237054, ENSG00000237170, ENSG00000237276, ENSG00000237298, ENSG00000237317, ENSG00000237436, ENSG00000237499, ENSG00000237517, ENSG00000237753, ENSG00000237854, ENSG00000237863, ENSG00000237879, ENSG00000237923, ENSG00000237945, ENSG00000237978, ENSG00000238045, ENSG00000238058, ENSG00000238063, ENSG00000238085, ENSG00000238094, ENSG00000238123,
ENSG00000238246, ENSG00000238266, ENSG00000238279, ENSG00000238287, ENSG00000238290, ENSG00000239332, ENSG00000239445, ENSG00000239523, ENSG00000239569, ENSG00000239670, ENSG00000239881, ENSG00000239911, ENSG00000239941, ENSG00000239969, ENSG00000240006, ENSG00000240050, ENSG00000240063, ENSG00000240429, ENSG00000240463, ENSG00000240524, ENSG00000240652, ENSG00000240790, ENSG00000240875, ENSG00000241462, ENSG00000241532,
ENSG00000241535, ENSG00000241661, ENSG00000241990, ENSG00000242073, ENSG00000242151, ENSG00000242162, ENSG00000242242, ENSG00000242337, ENSG00000242358, ENSG00000242444, ENSG00000242759, ENSG00000242797, ENSG00000243024, ENSG00000243402, ENSG00000243479, ENSG00000243491, ENSG00000243498, ENSG00000243501, ENSG00000243680, ENSG00000243766, ENSG00000244036, ENSG00000244153, ENSG00000244239, ENSG00000244245, ENSG00000244265,
ENSG00000244286, ENSG00000244300, ENSG00000244422, ENSG00000244479, ENSG00000244513, ENSG00000244541, ENSG00000244560, ENSG00000244573, ENSG00000244627, ENSG00000244649, ENSG00000244879, ENSG00000245112, ENSG00000245281, ENSG00000245322, ENSG00000245385, ENSG00000245526, ENSG00000245552, ENSG00000245694, ENSG00000245750, ENSG00000245768, ENSG00000245904, ENSG00000245910, ENSG00000245958, ENSG00000246095, ENSG00000246100,
ENSG00000246263, ENSG00000246323, ENSG00000246334, ENSG00000246560, ENSG00000246627, ENSG00000246889, ENSG00000246982, ENSG00000247199, ENSG00000247317, ENSG00000247324, ENSG00000247373, ENSG00000247381, ENSG00000247699, ENSG00000247735, ENSG00000248015, ENSG00000248050, ENSG00000248092, ENSG00000248101, ENSG00000248121, ENSG00000248122, ENSG00000248275, ENSG00000248278, ENSG00000248305, ENSG00000248334, ENSG00000248452,
ENSG00000248457, ENSG00000248491, ENSG00000248511, ENSG00000248528, ENSG00000248564, ENSG00000248587, ENSG00000248590, ENSG00000248626, ENSG00000248668, ENSG00000248693, ENSG00000248740, ENSG00000248821, ENSG00000248861, ENSG00000248925, ENSG00000249055, ENSG00000249085, ENSG00000249116, ENSG00000249141, ENSG00000249149, ENSG00000249209, ENSG00000249240, ENSG00000249249, ENSG00000249307, ENSG00000249330, ENSG00000249345,
ENSG00000249378, ENSG00000249421, ENSG00000249494, ENSG00000249572, ENSG00000249590, ENSG00000249599, ENSG00000249649, ENSG00000249650, ENSG00000249669, ENSG00000249673, ENSG00000249679, ENSG00000249740, ENSG00000249741, ENSG00000249776, ENSG00000249898, ENSG00000249947, ENSG00000249985, ENSG00000250027, ENSG00000250049, ENSG00000250061, ENSG00000250103, ENSG00000250159, ENSG00000250222, ENSG00000250238, ENSG00000250299
